Organism: Homo sapiens
Source: GenCC gene-disease validity submissions

Genes (1):
- IRF7 (interferon regulatory factor 7): limited (autosomal recessive, Labcorp Genetics (formerly Invitae)) PMID:25814066 PMID:31172279; strong (autosomal recessive, PanelApp Australia) PMID:15800576 PMID:25814066

Disease: immunodeficiency 39
Identifier: MONDO:0014597
